Organism: Xenopus tropicalis
Source: Alliance of Genome Resources disease annotations
Evidence codes: IEA electronic annotation

Associated genes (1):
- mmaa (metabolism of cobalamin associated A): implicated via orthology, IEA based on MMAA (Hsa)

Disease: methylmalonic acidemia cblA type
A methylmalonic acidemia characterized by autosomal recessive inheritance, defects in the synthesis of AdoCbl, vitamin B12 therapy responsiveness and that has material basis in homozygous or compound heterozygous mutation in the MMAA gene on chromosome 4q31.
Identifier: DOID:0060742
Synonyms: cblA methylmalonic acidemia; cobalamin A disease; MACA; methylmalonic acidemia cb1A type; methylmalonic acidemia due to methylmalonyl-CoA mutase deficiency; methylmalonic aciduria (cobalamin deficiency) cblA type
Parent terms: is a methylmalonic acidemia
